Gene list: hsa-miR-4281
Species: Homo sapiens
Database: Harmonizome dataset TargetScan Predicted Nonconserved microRNA Targets
Link: http://www.targetscan.org/cgi-bin/targetscan/vert_70/targetscan.cgi?mirg=hsa-miR-4281
Set type: microRNA
Association: target gene-microRNA associations predicted using nonconserved miRNA seed sequences
Measurement: association by computational motif search

Genes (266):
TGFBR3L, TRAIP, ABCC9, TRIM2, NECAP2, LRRC32, SEPTIN8, EFHD2, SFTPA2, BCL3, ELF3, GTSE1, MAEA, PHF19, SLC19A1, DUSP1, SFTPA1, PPP1R12C, THY1, CSAG3, SYDE1, SDK2, SPTB, SMIM21, BEST3,
PHETA2, SLC39A3, CDK11A, PYGB, AKAIN1, HECW1, TNFRSF4, ACACB, ARB2A, PDXP, LAMP1, ADM5, DPH7, ICOS, FBXL8, G6PD, ZNF280D, ABHD12, DDX19A, FUT8, SERPINE1, PEAK3, NT5C, GPR108, MAP4,
DUSP9, POLD1, RAX2, FKBP5, NF2, SCN8A, COL26A1, PRELID3A, SEC14L4, DNAJC3, MNT, SLC39A11, BAAT, VAV2, FAM20C, MYO1E, SHC1, TNFRSF10B, QSER1, TMEM105, OSBPL5, MPP3, CYGB, GSS, EHD2,
LRATD2, XXYLT1, RETREG2, LEPR, APMAP, STXBP6, PPIL6, MORN3, CRX, TRIQK, HBS1L, SOST, PRPF18, BMF, TMEM212, APBA3, VCF2, ARMH3, TSPAN5, ZNF775, MPV17L, TRADD, NAA25, CASKIN1, ARL6,
C3orf36, CTSF, RABL6, TTC22, GEM, HAUS5, CAND1, CAVIN1, GPR83, RBMXL2, CYP4F11, SMPD3, PHF24, RPL13A, REEP6, SLC6A20, LIMD1, SMIM13, L3MBTL1, IFNAR2, BBLN, SREK1IP1, EDN2, CERS6, NHLRC2,
NKPD1, SYS1, ZNF667, PNPLA2, GALNT16, BTLA, MKRN2, DNMT3B, ATP13A4, FSIP1, ARL14, DLX6, CTSV, ATP7B, DIRAS1, LOC401052, SLC35A5, NANOS2, MAFF, FBXO21, GCNT1, ANGPT2, SLC20A1, SLC15A2, CCDC42,
CCSER1, PML, SNCA, SCNN1G, MAPK11, STRBP, DBR1, MDGA2, CD37, KIAA1217, SETD4, SLC6A17, MS4A8, CERKL, SEC11C, OSR1, PRKAA2, CHRNA4, CCR9, RNF125, ARL10, RFC3, NHERF2, ADORA3, NAGPA,
HTT, NXPH4, GRN, EPM2AIP1, SERPINB7, DOCK8, TBC1D30, DCLRE1A, GALR1, EVC, STOM, GRK3, METTL4, CDKN2AIP, LY6S-AS1, SCARB2, DHDDS, PIGV, FAM156A, ITPRID1, FAM156B, MACROD1, AVL9, CHCHD6, DIAPH3,
LRRC15, GLOD5, SPTBN5, HOXD11, MS4A4A, NAB1, RAB28, CLEC16A, HEXIM2, LMBRD2, DCAF16, UROS, TSC22D1, MRAS, CNTNAP1, SLC25A47, SUSD4, ANKEF1, EP400, RAP2C, GPM6A, ANTXR2, ARHGEF19, SIPA1L2, BEND6,
PAPSS1, FLJ22184, BAZ2A, AGRP, SCARA5, STT3A, GAS7, TNFRSF18, INPP5D, SLC6A7, TNRC6A, TMEM235, OLIG2, RLIM, PLEKHA8, SLC30A3, AOX1, MMP8, MYO5B, CEP104, FN3K, RHOBTB3, TBX6, PRSS8, CPAMD8,
SETX, MARVELD3, PTPN12, ZSCAN2, TOR2A, GLS2, SEZ6L2, NDUFB4, SURF6, GRM5, WFDC5, CCNC, CCDC88C, FXR2, WNT2B, GFI1
